Organism: Homo sapiens
Source: Enrichr library Rare Diseases GeneRIF ARCHS4 Predictions
Set type: genes associated with a disease
Resource: https://www.ncbi.nlm.nih.gov/gene/about-generif

Genes (200):
PACSIN1, NDRG2, ADGRB2, RAPGEF4, CABP1, NRGN, PRRT1, ATP2B3, TUBB4A, DLGAP3, BRSK1, SCN2A, TMEM130, CEND1, PRKCE, SNPH, PHYHIP, CPLX2, STX1A, SYT7, PHF24, CALM1, TMEM151B, PPP2R5B, NCS1,
ADAM11, CLSTN3, STX1B, TMEM151A, ATP2B2, PREPL, DOCK3, CAMK2B, GDI1, ABR, ATP6V0A1, CADM3, KCNJ4, PIP5K1C, PDZD4, KNDC1, SLC1A2, CNTNAP1, PKD1, CCK, SRCIN1, RAB3A, LYNX1, VSNL1, PLEKHB1,
NCDN, CAMTA2, SNCB, CASKIN1, SLC22A17, MAP3K10, FAIM2, PAQR6, SLC6A17, SEPTIN5, MAPK8IP1, DNAJB2, RUNDC3A, CRTC1, KCNC1, GNAO1, CAMKK2, ZNF365, KCNJ9, CAMK2A, PRKAR1B, DIRAS2, NPTXR, RIMS3, SYNGR3,
DNAJC6, KIF1A, SEPTIN4, RP5-1187M17.10, DIRAS1, RASGRF1, ENO2, ADCY1, KCNT1, CLIP3, NRXN2, SYT11, FBXO41, NGEF, PNMA8B, PPP3R1, STXBP1, SULT4A1, OLFM1, SYNGR1, SCN2B, CHN1, CA11, PPFIA3, MAPK8IP3,
DLG4, MCF2L, TOLLIP, CDK5R2, KCNA2, PEX5L, KLC2, FBXL16, NYAP1, DNM1, STMN3, SLC17A7, SPTAN1, NAPB, YWHAH, GABRD, SLC25A23, CPNE6, SYT1, B3GAT1, RAP1GAP, PSD, SLC6A7, TPPP, APLP1,
TMOD2, UNC5A, CALM3, CHD5, IQSEC3, BSN, KCNS1, LGI3, GRIN1, HPCAL4, SYN1, APBB1, SNAP91, MAP1A, KIF5A, SERPINI1, HCN2, CAMK2N1, CPLX1, MTURN, KIAA0513, GABBR1, SPRYD3, TSPAN7, APBA1,
NFASC, HAPLN4, SCN1B, FAM163B, KCNQ2, RAB6B, CALY, MAPRE3, HPCA, GAS7, DLGAP1, CHRM1, SYN2, NDRG4, TMEM59L, SCAMP5, PPFIA4, SV2B, ATP1A3, PPP2R2C, SLC6A1, UNC13A, VAMP2, SNAP25, KCNC3,
SLC8A2, MAPK8IP2, FAM131B, EPB41L1, SLC12A5, IDS, GABRA1, KCNH3, PCDHGC5, THRA, ABCA2, NPTX1, TEF, JPH3, KIF3C, SPTBN4, SYP, PI4KA, AGAP2, RPH3A, SV2A, LMTK3, ASPNAT, AK5, KCNA1

Set: Focal dystonia
